polyprenal reductase activity
Canis lupus familiaris, Gene Ontology annotations

Catalysis of the reaction: ditrans,polycis-polyprenal+ H+ + NADPH = ditrans,polycis-dolichal+ NADP.

Identifier: GO:0160198
Parent terms: is a oxidoreductase activity, acting on the CH-CH group of donors, NAD or NADP as acceptor
Aspect: molecular function
Evidence codes: IBA biological aspect of ancestor; IEA electronic annotation

Genes annotated directly (1):
- SRD5A3 (steroid 5 alpha-reductase 3): enables, IEA; IBA
